COPII vesicle coat
Xenopus tropicalis, Gene Ontology annotations

One of two multimeric complexes that forms a membrane vesicle coat. COPII is best characterized in S. cerevisiae, where the subunits are called Sar1p, Sec13p, Sec31p, Sec23p, and Sec24p. Vesicles with COPII coats are found associated with endoplasmic reticulum (ER) membranes at steady state.

Identifier: GO:0030127
Parent terms: is a vesicle coat; part of ER to Golgi transport vesicle membrane
Aspect: cellular component
Evidence codes: IBA biological aspect of ancestor; IEA electronic annotation; ISS sequence or structural similarity

Genes annotated directly (1):
- sec23a (Sec23 homolog A, COPII coat complex component): part of, IEA; ISS; IBA

Genes annotated directly: part of, IEA; IBA (6):
- LOC100491292 (circularly permutated Ras protein 1)
- sec23b (Sec23 homolog B, COPII coat complex component)
- sec24a (SEC24 homolog A, COPII coat complex component)
- sec24b (SEC24 homolog B, COPII coat complex component)
- sec24c (SEC24 homolog C, COPII coat complex component)
- sec24d (SEC24 homolog D, COPII coat complex component)

Genes annotated directly: part of, IBA (5):
sar1a sar1b sec13 sec31a sec31b
